Set: Colon - Sigmoid Male 70-79
Species: Homo sapiens
Database: Enrichr library GTEx Tissues V8 2023
Set type: genes expressed above or below average in a tissue or tissue sample
Resource: https://gtexportal.org/home/

Up-regulated or higher (100):
- ACTG2 (actin gamma 2, smooth muscle)
- ADAM33 (ADAM metallopeptidase domain 33)
- ARHGEF25 (Rho guanine nucleotide exchange factor 25)
- ATF4 (activating transcription factor 4)
- ATP2B4 (ATPase plasma membrane Ca2+ transporting 4)
- BAG2 (BAG cochaperone 2)
- BOC (BOC cell adhesion associated, oncogene regulated)
- CACNA1C (calcium voltage-gated channel subunit alpha1 C)
- CACNA1H (calcium voltage-gated channel subunit alpha1 H)
- CHRM2 (cholinergic receptor muscarinic 2)
- CHRNA3 (cholinergic receptor nicotinic alpha 3 subunit)
- CNGA3 (cyclic nucleotide gated channel subunit alpha 3)
- CNN1 (calponin 1)
- COL6A1 (collagen type VI alpha 1 chain)
- CSRP1 (cysteine and glycine rich protein 1)
- DCHS2 (dachsous cadherin-related 2)
- DCP1B (decapping mRNA 1B)
- DES (desmin)
- DHX35 (DEAH-box helicase 35)
- DPT (dermatopontin)
- EMILIN1 (elastin microfibril interfacer 1)
- FAM89B (family with sequence similarity 89 member B)
- FBXL22 (F-box and leucine rich repeat protein 22)
- FNDC1 (fibronectin type III domain containing 1)
- FOXF1 (forkhead box F1)
- FOXP2 (forkhead box P2)
- FXYD6 (FXYD domain containing ion transport regulator 6)
- GDNF (glial cell derived neurotrophic factor)
- GFRA1 (GDNF family receptor alpha 1)
- GJC1 (gap junction protein gamma 1)
- GLP2R (glucagon like peptide 2 receptor)
- HAND1 (heart and neural crest derivatives expressed 1)
- HAND2 (heart and neural crest derivatives expressed 2)
- HMCN2 (hemicentin 2)
- HOXA11 (homeobox A11)
- HOXB2 (homeobox B2)
- HOXB3 (homeobox B3)
- HOXB4 (homeobox B4)
- HOXD10 (homeobox D10)
- HOXD11 (homeobox D11)
- HOXD12 (homeobox D12)
- HOXD13 (homeobox D13)
- HOXD9 (homeobox D9)
- IL17RD (interleukin 17 receptor D)
- ILK (integrin linked kinase)
- KCNN3 (potassium calcium-activated channel subfamily N member 3)
- KCNQ4 (potassium voltage-gated channel subfamily Q member 4)
- KIZ (kizuna centrosomal protein)
- KLHL23 (kelch like family member 23)
- LIMS2 (LIM zinc finger domain containing 2)
- MAB21L2 (mab-21 like 2)
- MEIS1 (Meis homeobox 1)
- MID1 (midline 1)
- MORN5 (MORN repeat containing 5)
- MRGPRD (MAS related GPR family member D)
- MRGPRF (MAS related GPR family member F)
- MYH11 (myosin heavy chain 11)
- MYL6 (myosin light chain 6)
- MYL9 (myosin light chain 9)
- MYLK (myosin light chain kinase)
- NKX2-3 (NK2 homeobox 3)
- NKX3-2 (NK3 homeobox 2)
- NME4 (NME/NM23 nucleoside diphosphate kinase 4)
- NRP2 (neuropilin 2)
- NTSR1 (neurotensin receptor 1)
- OLFML2A (olfactomedin like 2A)
- OPTC (opticin)
- OR8S1 (olfactory receptor family 8 subfamily S member 1)
- P2RY1 (purinergic receptor P2Y1)
- PBX3 (PBX homeobox 3)
- PDLIM4 (PDZ and LIM domain 4)
- PDLIM7 (PDZ and LIM domain 7)
- PHOX2B (paired like homeobox 2B)
- PIEZO2 (piezo type mechanosensitive ion channel component 2)
- PLA2G2C (phospholipase A2 group IIC)
- PLEKHO1 (pleckstrin homology domain containing O1)
- PNCK (pregnancy up-regulated nonubiquitous CaM kinase)
- PPP1R12C (protein phosphatase 1 regulatory subunit 12C)
- PRPH (peripherin)
- PTGFRN (prostaglandin F2 receptor inhibitor)
- RAMP1 (receptor activity modifying protein 1)
- REEP1 (receptor accessory protein 1)
- RGS10 (regulator of G protein signaling 10)
- ROR2 (ROR family WNT receptor 2)
- SLC5A7 (solute carrier family 5 member 7)
- SMTN (smoothelin)
- SSC5D (scavenger receptor cysteine rich family member with 5 domains)
- STON1-GTF2A1L (STON1-GTF2A1L readthrough)
- SUPT20HL1 (SUPT20H like 1)
- SYNM (synemin)
- SYT10 (synaptotagmin 10)
- TACR2 (tachykinin receptor 2)
- TEAD3 (TEA domain transcription factor 3)
- TES (testin LIM domain protein)
- TSPAN11 (tetraspanin 11)
- TSPAN2 (tetraspanin 2)
- VIPR2 (vasoactive intestinal peptide receptor 2)
- WFDC1 (WAP four-disulfide core domain 1)
- WNT5B (Wnt family member 5B)
- ZACN (zinc activated ion channel)
